PPIC (Homo sapiens): relations recorded in curated interaction databases

PPIC interacts with AGK (BioGRID) [PMID 28712724]; AGPAT1 (BioGRID) [PMID 33961781]; ARSA (IntAct/BioGRID) [PMID 21988832]; BANP (IntAct/BioGRID) [PMID 25416956, 32296183]; CALR3 (BioGRID) [PMID 34079125]; CAPNS2 (IntAct/BioGRID) [PMID 32296183]; CCR1 (BioGRID) [PMID 33961781]; DIPK1A (BioGRID) [PMID 33961781]; EIF2AK3 (BioGRID) [PMID 33961781]; ELAVL1 (BioGRID) [PMID 19322201]; ESR2 (BioGRID) [PMID 29509190]; FAM25A (BioGRID) [PMID 32296183]; FAM25C (IntAct/BioGRID) [PMID 32296183]; FAM25G (BioGRID) [PMID 32296183]; FKRP (BioGRID) [PMID 33961781]; FUBP1 (BioGRID) [PMID 26344197]; GNPDA1 (BioGRID) [PMID 33961781]; GNPDA2 (BioGRID) [PMID 33961781]; HLA-B (BioGRID) [PMID 33961781]; HLA-C (BioGRID) [PMID 33961781]; HSPA5 (BioGRID) [PMID 33961781]; ITGA4 (BioGRID) [PMID 33961781]; ITGA7 (BioGRID) [PMID 33961781]; KCNJ8 (BioGRID) [PMID 33961781]; KIAA1586 (BioGRID) [PMID 33961781].
PPIC interacts with KLK10 (BioGRID) [PMID 33961781]; LGALS3BP (HPRD) [PMID 10077627]; LRP11 (BioGRID) [PMID 33961781]; LRRC59 (BioGRID) [PMID 34079125]; OBSL1 (BioGRID) [PMID 33961781]; OTUD4 (BioGRID) [PMID 33961781]; P4HA2 (IntAct/BioGRID) [PMID 30021884]; PLXNA2 (BioGRID) [PMID 33961781]; POTEF (BioGRID) [PMID 33961781]; PRKDC (BioGRID) [PMID 33961781]; SEC61B (BioGRID) [PMID 34079125]; SGTA (IntAct/BioGRID) [PMID 25416956, 32296183]; SGTB (IntAct/BioGRID) [PMID 32296183]; SLFN5 (BioGRID) [PMID 33961781]; TEX101 (IntAct/BioGRID) [PMID 30097533]; TMED4 (BioGRID) [PMID 22939629]; TOR3A (BioGRID) [PMID 33961781]; TRIM67 (BioGRID) [PMID 36215168]; TSPYL1 (BioGRID) [PMID 33961781]; TUBA1B (BioGRID) [PMID 33961781]; TUBB8 (BioGRID) [PMID 33961781]; UBAP1 (IntAct/BioGRID) [PMID 25416956]; UBQLN1 (IntAct/BioGRID) [PMID 25416956]; UBQLN2 (IntAct/BioGRID) [PMID 32296183]; UBQLN4 (IntAct/BioGRID/HPRD) [PMID 16713569].
PPIC interacts with USP48 (BioGRID) [PMID 36607699]; YTHDF1 (BioGRID) [PMID 33961781].